Organism: Homo sapiens
Source: GenCC gene-disease validity submissions

Genes (1):
- BAAT: moderate (autosomal recessive, ClinGen) PMID:12704386 PMID:12810727

Disease: bile acid CoA:amino acid N-acyltransferase deficiency
Identifier: MONDO:0100305
